microRNA set: chr11 68032864 68044957
Species: Homo sapiens
Database: miEAA, miRBase Cluster precursor

microRNAs (3):
- hsa-mir-7113
- hsa-mir-6753
- hsa-mir-4691
